# germline stem cell

Organism: Danio rerio
Source: Alliance of Genome Resources curated wild-type expression
Aspect: zebrafish anatomy

A stem cell that can give rise to cell types of the germ-line.

Genes expressed here (1):
- nanos2 (nanos homolog 2): (Larval:Days 21-29, RNA in situ) PMID:30759383; (Juvenile:Days 30-44, RNA in situ) PMID:30759383

Identifier: ZFA:0005956
Parent terms: is a stem cell
